Relations of Homo sapiens PRKACB in curated interaction databases, through Pathway Commons

PRKACB interacts with ACTR2 (BioGRID) [PMID 22863883]; ACTR3 (BioGRID) [PMID 22863883]; ACVR1B (IntAct/BioGRID) [PMID 21988832]; AKAP1 (IntAct/BioGRID) [PMID 23455922, 24981860, 28514442, 32707033, 33961781]; AKAP11 (IntAct/BioGRID) [PMID 23455922, 28514442, 32707033, 33961781, 36736316]; AKAP14 (IntAct/BioGRID) [PMID 26186194, 28514442, 33961781]; AKAP5 (IntAct/BioGRID) [PMID 23455922, 26496610, 28514442, 32707033, 33961781]; AKAP7 (IntAct/BioGRID) [PMID 23455922, 28514442, 32707033, 33961781, 36736316]; AKAP8 (BioGRID) [PMID 34244791]; AKAP8L (BioGRID) [PMID 34244791]; AKAP9 (IntAct/BioGRID) [PMID 23455922, 28514442, 32707033, 33961781, 36736316]; AP2M1 (IntAct/BioGRID) [PMID 26186194, 28514442, 33961781]; APP (IntAct) [PMID 32814053]; APPBP2 (IntAct/BioGRID) [PMID 25416956]; ARF1 (BioGRID) [PMID 26344197]; ARFGAP1 (IntAct/BioGRID) [PMID 21988832]; ARHGAP36 (IntAct/BioGRID) [PMID 32203420]; ARMCX4 (BioGRID) [PMID 33961781]; ARPC1B (BioGRID) [PMID 22863883]; ARPC2 (BioGRID) [PMID 22863883]; ARPC4 (BioGRID) [PMID 22863883]; ATF1 (BioGRID) [PMID 34244791]; AVPI1 (IntAct/BioGRID) [PMID 32296183]; BAD (IntAct/BioGRID) [PMID 31980649]; BMP1 (IntAct/BioGRID) [PMID 28514442, 33961781].
PRKACB interacts with C2orf88 (IntAct/BioGRID) [PMID 32707033]; CBFB (IntAct) [PMID 20195357]; CBL (BioGRID) [PMID 36470425]; CCNL2 (BioGRID) [PMID 26186194]; CDC37 (IntAct) [PMID 25036637]; CDK5RAP2 (IntAct/BioGRID) [PMID 23455922, 28514442, 33961781, 35709258, 36736316]; CDKN2AIP (BioGRID) [PMID 33961781]; CEP170P1 (IntAct/BioGRID) [PMID 26496610]; CEP43 (IntAct/BioGRID) [PMID 26496610]; CEP57 (BioGRID) [PMID 33961781]; CEP63 (IntAct) [PMID 35709258]; CFAP184 (BioGRID) [PMID 33961781]; CHD4 (BioGRID) [PMID 34244791]; CORO1A (BioGRID) [PMID 33961781]; CREB3L3 (BioGRID) [PMID 33961781]; CSNK2A1 (IntAct/BioGRID) [PMID 22113938]; CSTPP1 (BioGRID) [PMID 26186194]; DCAF7 (IntAct/BioGRID) [PMID 23455922]; DCLRE1C (IntAct/BioGRID) [PMID 26186194, 28514442]; DDX11 (IntAct/BioGRID) [PMID 32707033]; DDX17 (BioGRID) [PMID 34244791]; DDX23 (BioGRID) [PMID 34244791]; DDX39A (BioGRID) [PMID 32393512]; DDX5 (BioGRID) [PMID 34244791]; DDX56 (BioGRID) [PMID 34244791].
PRKACB interacts with DFFB (IntAct/BioGRID) [PMID 28514442, 33961781]; DHX9 (BioGRID) [PMID 34244791]; DNA2 (IntAct/BioGRID) [PMID 28514442, 33961781]; DST (IntAct) [PMID 26496610]; DUSP16 (BioGRID) [PMID 33961781]; DYNLL1 (IntAct/BioGRID) [PMID 23455922, 26496610, 33961781]; DYNLL2 (BioGRID) [PMID 33961781]; DYRK1A (IntAct/BioGRID) [PMID 23455922, 28514442, 30773093, 32707033, 33961781]; ETFB (IntAct/BioGRID) [PMID 28514442, 33961781]; FBXO7 (BioGRID) [PMID 27503909]; FGD5 (BioGRID) [PMID 33961781]; FGF14 (BioGRID) [PMID 33961781]; FGG (BioGRID) [PMID 24981860]; FKBP5 (IntAct/BioGRID) [PMID 28514442, 33961781]; FLNA (IntAct) [PMID 15225631]; FUS (BioGRID) [PMID 34244791]; FYN (IntAct/BioGRID) [PMID 31980649]; GPKOW (IntAct) [PMID 21880142]; GPR161 (IntAct/BioGRID) [PMID 28514442, 32707033, 33961781]; GSK3A (BioGRID) [PMID 33961781]; GSK3B (IntAct/BioGRID) [PMID 29568061]; H1-2 (BioGRID) [PMID 24981860, 34244791]; H2AC1 (BioGRID) [PMID 34244791]; H2AC18 (BioGRID) [PMID 34244791]; H2AC19 (BioGRID) [PMID 34244791].
PRKACB interacts with H2AC4 (BioGRID) [PMID 34244791]; H2AC8 (BioGRID) [PMID 34244791]; H2AZ2 (BioGRID) [PMID 34244791]; H2BC1 (BioGRID) [PMID 34244791]; H2BC3 (BioGRID) [PMID 34244791]; H2BC9 (IntAct/BioGRID) [PMID 30021884]; H3-3A (BioGRID) [PMID 34244791]; H3-3B (BioGRID) [PMID 34244791]; H3C1 (BioGRID) [PMID 34244791]; H3C10 (BioGRID) [PMID 34244791]; H3C11 (BioGRID) [PMID 34244791]; H3C12 (BioGRID) [PMID 34244791]; H3C13 (BioGRID) [PMID 34244791]; H3C14 (BioGRID) [PMID 34244791]; H3C15 (BioGRID) [PMID 34244791]; H3C2 (BioGRID) [PMID 34244791]; H3C3 (BioGRID) [PMID 34244791]; H3C4 (BioGRID) [PMID 34244791]; H3C6 (BioGRID) [PMID 34244791]; H3C7 (BioGRID) [PMID 34244791]; H3C8 (BioGRID) [PMID 34244791]; H4C1 (BioGRID) [PMID 34244791]; H4C11 (BioGRID) [PMID 34244791]; H4C12 (BioGRID) [PMID 34244791]; H4C13 (BioGRID) [PMID 34244791].
PRKACB interacts with H4C14 (BioGRID) [PMID 34244791]; H4C15 (BioGRID) [PMID 34244791]; H4C16 (BioGRID) [PMID 34244791]; H4C2 (BioGRID) [PMID 34244791]; H4C3 (BioGRID) [PMID 34244791]; H4C4 (BioGRID) [PMID 34244791]; H4C5 (BioGRID) [PMID 34244791]; H4C6 (BioGRID) [PMID 34244791]; H4C8 (BioGRID) [PMID 34244791]; H4C9 (BioGRID) [PMID 34244791]; HNRNPL (BioGRID) [PMID 28611215]; HP (BioGRID) [PMID 24981860]; HSP90AA1 (IntAct/BioGRID) [PMID 22939624, 23455922, 25036637]; HSP90AB1 (IntAct/BioGRID) [PMID 22939624, 23455922]; HSP90AB4P (IntAct/BioGRID) [PMID 28514442, 33961781]; KCNE3 (BioGRID) [PMID 33961781]; KIFBP (BioGRID) [PMID 22863883]; KLHL28 (IntAct/BioGRID) [PMID 28514442, 33961781]; LMNA (BioGRID) [PMID 32344865, 34244791]; MAD1L1 (BioGRID) [PMID 34244791]; MAP10 (BioGRID) [PMID 33961781]; MAP2 (BioGRID) [PMID 33961781]; MAPRE1 (IntAct/BioGRID) [PMID 23455922, 26496610, 36736316]; MAPT (IntAct) [PMID 35063084]; MATR3 (BioGRID) [PMID 34244791].
PRKACB interacts with MAVS (BioGRID) [PMID 28934360]; MLF1 (IntAct/BioGRID) [PMID 26186194, 28514442, 33961781]; MRPS15 (IntAct/BioGRID) [PMID 28514442, 33961781]; MYH1 (IntAct/BioGRID) [PMID 32707033]; MYH2 (IntAct/BioGRID) [PMID 32707033]; MYH4 (IntAct/BioGRID) [PMID 32707033]; MYH6 (IntAct/BioGRID) [PMID 32707033]; MYL1 (IntAct/BioGRID) [PMID 32707033]; NAA11 (BioGRID) [PMID 33961781]; NAPG (IntAct/BioGRID) [PMID 26186194, 28514442, 33961781]; NGFR (BioGRID) [PMID 12682012]; NHEJ1 (BioGRID) [PMID 34244791]; NIN (BioGRID) [PMID 28718761]; NONO (BioGRID) [PMID 34244791]; NOP53 (BioGRID) [PMID 34244791]; NPAS1 (IntAct/BioGRID) [PMID 28514442, 33961781]; NTRK1 (BioGRID) [PMID 25921289]; NUAK1 (IntAct/BioGRID) [PMID 32707033]; PALM2AKAP2 (IntAct/BioGRID) [PMID 32707033, 36736316]; PDE4DIP (IntAct/BioGRID) [PMID 23455922, 28514442, 29162697, 32707033, 33961781, 36736316]; PER1 (BioGRID) [PMID 26186194]; PFDN1 (BioGRID) [PMID 22863883]; PHKA1 (BioGRID) [PMID 33961781]; PICK1 (BioGRID) [PMID 33961781]; PITX2 (IntAct) [PMID 20195357].
PRKACB interacts with PKIA (IntAct/BioGRID/HPRD) [PMID 12798691, 32296183]; PKIB (HPRD) [PMID 7684369]; PKIG (IntAct/BioGRID) [PMID 28514442, 32707033, 33961781]; PLEKHA4 (BioGRID) [PMID 31091453]; POLR2B (BioGRID) [PMID 34244791]; POLR2C (BioGRID) [PMID 34244791]; PPP1CA (BioGRID) [PMID 34244791]; PRKACA (IntAct/BioGRID) [PMID 22939629, 23455922, 24981860, 28514442, 32707033, 33957083 and 2 more]; PRKACG (IntAct/BioGRID) [PMID 28514442, 33961781]; PRKAR1A (IntAct/BioGRID) [PMID 21880142, 23455922, 26186194, 28514442, 31980649, 32707033 and 2 more]; PRKAR1B (IntAct/BioGRID) [PMID 23455922, 28514442, 32707033, 33961781, 36736316]; PRKAR2A (IntAct/BioGRID) [PMID 22939629, 23455922, 24981860, 28514442, 32707033, 33961781 and 1 more]; PRKAR2B (IntAct/BioGRID) [PMID 23455922, 24981860, 26186194, 26496610, 28514442, 32707033 and 2 more]; PRKCI (IntAct/BioGRID) [PMID 31980649]; PRKCZ (IntAct/BioGRID) [PMID 31980649]; PRKDC (BioGRID) [PMID 34244791]; PRKN (BioGRID) [PMID 35256949, 35509820]; RAB1B (IntAct) [PMID 29433439]; RABGGTB (IntAct/BioGRID) [PMID 26186194, 28514442, 33961781]; RAC2 (BioGRID) [PMID 31871319]; RAD51B (BioGRID) [PMID 33961781]; RAN (BioGRID) [PMID 34244791]; RANBP2 (BioGRID) [PMID 34244791]; RAPGEF5 (IntAct/BioGRID) [PMID 28514442, 33961781]; RCAN1 (IntAct) [PMID 19755121].
PRKACB interacts with RECQL4 (BioGRID) [PMID 29229926, 34244791]; RNF216 (BioGRID) [PMID 33724554]; RPE (BioGRID) [PMID 26344197]; RPL27A (IntAct/BioGRID) [PMID 21988832]; RPS6 (IntAct/BioGRID) [PMID 21988832]; RRP1B (BioGRID) [PMID 36736316]; RYR2 (BioGRID) [PMID 10830164]; SLCO1A2 (BioGRID) [PMID 28514442, 33961781]; SOCS1 (IntAct/BioGRID) [PMID 31980649]; SPP1 (BioGRID) [PMID 22779921]; SULF2 (BioGRID) [PMID 33961781]; SUMO1 (BioGRID) [PMID 22863883]; TALDO1 (BioGRID) [PMID 26186194]; TARDBP (BioGRID) [PMID 34244791]; TF (BioGRID) [PMID 24981860]; TFIP11 (BioGRID) [PMID 34244791]; TIMP3 (BioGRID) [PMID 33961781]; TNP1 (BioGRID) [PMID 9837753]; TNP2 (BioGRID) [PMID 9837753]; TOP1 (BioGRID) [PMID 34244791]; TP53RK (BioGRID) [PMID 22863883]; TP73 (BioGRID) [PMID 15723830]; TPRKB (BioGRID) [PMID 22863883]; TRAF3 (BioGRID) [PMID 28934360]; TRAF6 (BioGRID) [PMID 28934360].
PRKACB interacts with TRAP1 (IntAct/BioGRID) [PMID 23455922]; TRIM25 (BioGRID) [PMID 29117863]; TRIM28 (BioGRID) [PMID 34244791]; TRIM67 (BioGRID) [PMID 36215168]; VAPA (IntAct/BioGRID) [PMID 23455922, 28514442, 32707033, 33961781, 36736316]; VAPB (IntAct/BioGRID) [PMID 23455922, 26186194, 28514442, 33961781]; XPO1 (BioGRID) [PMID 26673895]; XRCC5 (BioGRID) [PMID 34244791]; XRCC6 (BioGRID) [PMID 34244791]; YBX1 (BioGRID) [PMID 34244791]; YWHAQ (BioGRID) [PMID 36736316]; ZNF641 (BioGRID) [PMID 33961781].